# PTEN (phosphatase and tensin homolog) (part 5 of 5)

Organism: Homo sapiens
Source: GTRD 20.06
Method: at least one ChIP-seq meta-cluster of the factor in the promoter, -1000 to +100 bp from the transcription start site

Bound genes, continued:
ENSG00000230122, TSC1, POLR2M, KCNS2, FJX1, DTWD2, PDE4DIPP6, ZBTB18, ENSG00000259983, SHISA3, ENSG00000226054, FNDC3A, ENSG00000226933, LSP1, SSX2IP, L3MBTL4, ENSG00000250939, PTRHD1, ZZZ3, OCLN, HS3ST5, SLFN5, PDK4, NRP2, LOC100129422,
THBS4, RBMS1, ENSG00000185834, SPRED2, SPMAP2L, FAIM, INPP1, TOX, TPGS2, FRMPD3, PARD6G-AS1, ZNF786, NEURL1, LCMT1-AS1, ZC2HC1A, LNPK, SOX2-OT, PRDM15, LOC107984948, AC005229.4, CELF6, PIBF1, NUDT11, AMER3, NR6A1,
CDKN3, H3C9P, ZMYND15, ARRDC1-AS1, ICE2, ATP2A1, ATP6V0B, PDCD6, MIR132, AARD, TEAD1, GALT, ENSG00000279673, RAP1A, GABRE, VMA12, MICU1, PRR5-ARHGAP8, KCNH8, ZNF775, ENSG00000270889, MIR3663, EXT1, ENSG00000215571, FOXK2,
STRBP, LSS, ENSG00000260403, UBL4A, MTA2, LINC01115, ENSG00000259970, AC100791.3, TRPM1, STXBP2, NR5A1, NAV2, NAA60, ENSG00000229358, NFS1, HMSD, BCL3, UBE2H, BTD, SLC39A8, PPP1R3G, GALNT11, RPL23, RNF111, AC092535.4,
AC116036.2, PASK, KCNE5, SOD1P3, DSG2, ENSG00000227175, LHFPL5, TOM1, SH2D3A, BRD3OS, NFKB1, ENSG00000281937, SYNJ2, SSBP3, RAPGEF5, AXIN2, ENSG00000197943, TMEM183A, YJU2B, AC027243.1, SRRM2, CYB5R2, RAD23B, SAMTOR, ENSG00000259315,
CHMP4A, GSEC, KCTD13, MCRS1, RSPO3, CACNG5, CAVIN3, ENSG00000254454, PRXL2C, CRTAC1, EMC10, MAG, GALNT4, AC097639.1, RRM1, LOC101927993, ATP5MF, IRF4, CCDC92, ENSG00000181741, ENSG00000257622, NICN1, RAB12, ST3GAL4, ENSG00000259059,
FGF19, OTUD7A, LCORL, FAM117A, LRP2BP, SLC25A23, UBAP1L, ZNF98, ADCK5, PFN4, ANGPT2, MED24, GPR50-AS1, MEP1B, CYP1A1, RASD1, CNP, ENSG00000159247, MPZL1, ENSG00000216621, TMEM205, ARHGEF4-AS1, RHOD, MDM2, F3,
ASB13, PLEKHF1, TMCO4, MRM3, HINT3, DBNDD2, IPO13, ENSG00000230946, C1orf122, ZNF613, SLC13A3, TATDN3, PPM1H, RELCH, ADAMTS4, PPP3CA, CDIP1, HOMER1, ZSWIM9, ENSG00000259755, ENSG00000225386, COPB2-DT, RAF1, NOC3L, PC,
NDST3, TTC39B, LOC101927708, EFCAB14, ASXL1, SORBS2, DUSP2, PSMB9, WRN, IL17D, KHDC1, RNASEH2C, PRDX2, ENSG00000261239, STK40, TMEM120B, HBG1, AKAP9, TANC1, EIF4A2, PCED1A, CDK5RAP3, LIPH, H2AZ2-DT, GLI1,
ENSG00000269242, FARS2, RTN4, BET1L, AC068724.1, C14orf132, SPATA18, ENSG00000232298, PRSS3, PTGES2-DT, ARMC3, BAG5, TPRA1, RNA5SP334, ENSG00000225969, PRKCZ-AS1, RAVER1, C1orf21, SCGN, NAALADL2, JAG1, WBP1, GALNT13, GASK1A, ENSG00000269145,
FGD5-AS1, PROM1, MMD, PURG, TSC22D2, AP001107.6, DIO3OS, YTHDC1, AC010907.1, ENSG00000257883, GNAS, LINC00301, CBLN3, RPS4XP14, ANKFY1, HPSE, CYP2F1, SALL3, LOC389199, CDC40, GTF2E2, SKA3, SLC12A9, ENSG00000259115, AMER1,
SUGP1, SMAD7, RHOF, AL645924.1, C21orf58, QRICH2, UBTD2, PLOD1, ANKEF1, YES1, SFMBT1, TMEM127, TRIOBP, BBS1, TAFAZZIN, ZBTB20, CRYZL2P-SEC16B, SRRM1, GAS5, CYBC1, AL121583.1, PLEKHA8, SLC31A1, FAM237B, RN7SL521P,
ZBTB11, FAM219B, HNRNPA0, RNF180, HDAC7, SLC16A2, PDXK, MGRN1, ENSG00000255872, IFNA10, MRPL48, PLD6, ENSG00000250417, IQCE, ITGA3, ANAPC4, ENSG00000139323, MAP3K15, C7orf57, GATA3-AS1, GOLIM4, SLC15A4, ENSG00000177447, OR5BT1P, SLC60A1,
ADSL, SCAPER, AL049780.2, HERPUD2-AS1, SMPDL3A, NDRG1, CRY2, AC092068.1, PLEK2, VSNL1, AL691432.2, MMACHC, MAP2K5-DT, BMI1, PRDX6, GK, RPRD2, ZNF445, LINC03235, NDUFV3, MARVELD3, APBB2, AC068025.1, ENSG00000232549, OSER1,
TRIP4, SEPTIN9, SAT1, RALY, ENSG00000260584, NPEPPSP1, PCYOX1, ENSG00000265342, FBRSL1, VAMP5, DPY30, WDR72, INTS6L-AS1, BACE1, AL353708.3, TCF7, AP5B1, ZFR, UGP2, ZNF697, SPACA6, AP3S2, NACC2, ELN, POTEH,
ZNF714, VARS2, ATF6, SLC41A3, ENSG00000245694, AC254629.1, ENSG00000270929, ZC3HAV1L, CD70, KRT72, LINC00471, LYSMD2, CIDECP1, MAX, EIF4EBP2, HIKESHI, PALS1, TMX3, ZNF503-AS2, DTYMK, TACR2, ZSCAN32, PROC, AIDA, ATP5MK,
IFNLR1, MYO19, FLYWCH2, PPEF1, LY6H, ENSG00000234534, ANKRD34A, CCDC47, CFAP68, ENTPD8, AC008543.5, ENSG00000255517, CCER1, LIX1L-AS1, BEND6, AC007249.1, ZNHIT1, CYP26B1, OTUB2, ENSG00000229582, MIR429, IRGM, TSPAN31, POLR1HASP, SKIDA1,
FRG1BP, EDARADD, SMS, HOXB-AS1, SPX, RP9P, RBM12, ENSG00000248245, ANKDD1A, RPS2P35, ORAI3, FOXQ1, ZC3H18, NEAT1, WDR12, ORMDL1, TCEAL3, RAD9A, LINC01551, RXFP3, CDC16, GLI2, CALM1, AC244452.3, ENSG00000258633,
ENSG00000228791, PPP3CB, SLC36A1, GALE, SIX5, PRSS16, AL139420.2, ANKRD6, ENSG00000259205, UBE2Q1, ENSG00000236816, RABL2A, FZD3, CSRP2, ADSS1, MIR4656, TBC1D8-AS1, AURKAIP1, ENSG00000262099, CCDC68, DNAJC18, NUDT16-DT, SQLE-DT, STARD8, TMF1,
NFE2L2, HAUS3, CYP46A1, GSTP1, MCM8, AL138762.1, PHC2, C9orf72, AGBL4, TSLIG1, ENSG00000251535, FGR, RCOR3, BMPR2, NUTF2, CATSPERQ, ADGRA1, TNKS, TSSK2, MGAT4B, FGF12, ZBED1, MIR2113HG, PPP1R1A, AC005759.1,
RN7SL4P, RAB11FIP4, PEX3, ENSG00000247317, DUSP10, ARPC5, MASTL, SPCS3-AS1, IGDCC4, TWIST2, LOC780529, BNIP3P10, SLIT1, FADS3, LURAP1L, SCP2, GPR135, CROCCP3, MAN2A1, RCOR1, DUSP8, LRATD2, MDK, UNC13D, CHP1,
POU6F1, ENPP3, RPH3A, PLCD3, SETD6, UGGT2, FZD6, LINC01168, ENSG00000226954, FAM199X, CHST12, ENSG00000233099, AF106564.1, ENSG00000256083, TMEM268, MAP3K7CL, PHAF1, SLC7A2, MIR17HG, CDO1, AL035701.1, PDPN, SHF, ENSG00000254286, ENSG00000199883,
CTU1, HDAC10, TNIP1, OTUD3, G3BP1, POMT1, ZFP28-DT, RAB3IP, GRID1, TAF5, CALHM6, AC005332.1, TRABD-AS1, GOLPH3, ENSG00000259430, SYT2, ENSG00000269471, SLC4A8, EGLN1, PLIN4, S1PR2, ZDHHC20, BCL6, IST1, LINC01582,
ITGA9, AGO2, AC087623.2, ENSG00000167774, ENSG00000214820, L3MBTL1, CCDC144CP, JDP2, PPP2CA, DYNLL1, TBX20, COL24A1, KCNJ5, AC109462.3, STIMATE, CAPZA1, CYP2E1, TMEM30A-DT, ENSG00000280233, ENSG00000213770, MIR548AU, THAP12P3, ATP1A3, CORO2B, TECPR2,
C3orf85, AL109936.2, LOC729654, AC092490.2, ENSG00000279905, MMRN2, HOXC4, TOB2, ENSG00000248121, SCPEP1, NRN1, ENTPD6, MRPL40, THAP4, PAK2, AC104564.3, ESCO1, ZC3H6, PPP2R2D, LOC100289230, RIC8B, AC026471.3, CCDC71, ZNF316, RPRD1A,
TBX2, PIERCE1, CTHRC1, ZNF470, DNAAF5, ARHGEF26-AS1, WDR47, CRIP1, KLHDC9, YTHDF3, ENSG00000254010, KANSL3, B3GALT6, ENSG00000230079, DPY19L2P5, GABPA, POPDC1, P3H1, AL390718.1, PYGL, ENSG00000261575, ZCCHC17, RPL13P5, KCNMA1, ENSG00000224334,
BCAP31, ATP6V1E2, CUL3, ENSG00000270607, BTRC, SYT17, LUC7L2, KBTBD11-OT1, TAOK1, NUB1, PLPP1, ZNF41, RELT, STARD4-AS1, KHNYN, IRX5, RNF13, RPS26, GMIP, HHIP, MIPEP, ENSG00000271949, ENSG00000250202, ENSG00000254456, CEROX1,
ANKRD37, FTCD, GRAMD1B, RBBP6, ZDHHC24, LINC01607, WNK3, LRRC7, ZNF35, LINC00863, CABYR, ENSG00000255585, ENSG00000271938, ISCU, PIGN, ENSG00000231856, RNASE4, CD9, PLAGL1, TACC1, SNX30-DT, MAPK8IP1P1, RN7SL862P, RN7SL30P, PSMG1,
CSRP1, ROBO2, PTPN23-DT, PCNX4, TTC23L-AS1, LYPLAL1, MED11, HTD2, FLYWCH1, ENSG00000214045, PEX14, GATA2, SPINK2, ENSG00000251516, SP6, WIPF2, ARHGDIA, PSMC6, APTX, HIF1A, ENSG00000235013, ZC3H12D, ZNF578, HSPA4L, PPP1R35,
AC246785.3, RAD54B, LINC01124, DCPH1, SNX14, SCN1B, NR2C2, NOX5, DDC, GABRD, NEMP1, GPR153, PRMT2, SPATA2L, NUTM2B-AS1, SAE1, DAG1, SCGB2B2, HAPLN1, ALKAL2, ARFGEF2, CCDC107, CAPRIN2, MAT2B, CAPN14,
DLK2, CARHSP1, PMEPA1, HCFC2, TCIRG1, ENSG00000249740, ESAM, AC233280.1, CFD, RAD51-AS1, RBM48, IMMT, PAG1, IL12A-AS1, SUCO, NEK10, PRADC1, LAP3, CHTF8, RAB34, FAM171A1, PWWP3B, MYLK, FBLN7, BNIP3P20,
PORCN, ENSG00000063587, SLC7A5, ENSG00000279329, AL049597.2, YWHAB, SLC5A6, GRIFIN, DNAJC17, CAMTA2, IRX3, DCDC2, AP000282.1, FASTKD3, TENT4A, MAPT-IT1, ENSG00000272931, TMEM70, FBXW11, CORO1B, TRPC3, CARS1, E4F1, CHST14, STAM-DT,
ENSG00000197182, UBE3A, AC010319.3, DEFA3, POLR1E, TMEM145, CDC50A, MED19, ENPP4, HSPB6, IRX1, ZNF20, NDUFA9, WDR43, UBXN1, AKT1, AC073842.2, USO1, FBRS, VSX1, QPRT, SF3A1, AC126773.6, XPO6, SNCAIP,
FKBP6, GLYCTK, FOLH1, LSG1, RAD51, GUSBP1, NAPG, FBXO10, BPHL, ZNF425, SPMIP5, DDX31, ENSG00000217824, ERBB2, CCZ1, FN3KRP, CHD3, RETREG1, TMEM123, ROM1, AC005486.1, H1-0, FUCA1, ZNF589, DUSP15,
ADCY3, TRIM4, MTG1, FANCM, SYT1, MRGBP, NALF1, GPS2P2, AC017083.1, PNO1, DGCR5-1, CREM, ENSG00000257052, LINC02074, CCT6A, MALSU1, KLHL7, RAB32, HES6, TIMM9, MT1M, LIN9, EML1, AC112220.2, VTN,
GREB1L-DT, INPP5D, RPS2P40, MAN1A2, FOXE1, SHROOM1, BCAT2, ABITRAM, ENSG00000267642, ZFAND2A-DT, XPNPEP1, SLC10A3, ENSG00000260778, IGF2R, RTF2, SLAIN1, AC007250.1, AL157871.6, ITPRID1, CARMIL2, LINC01347, LRRC28, CPE, ENSG00000267640, DRC3,
PRPF3, TRH, ARX, RNA5SP283, SERINC2, ENSG00000273800, MTCL2, PKHD1L1, MIR3180-5, ZNF426-DT, PIGO, SSBP4, TNPO3, FBXL17, SOCS4, PCOLCE2, TEPSIN, SPRR2G, FAM20C, TDRD5, UQCC6, TMTC4, TPTEP1, CCNT2, CLBA1,
EBF4, TMEM170A, NEUID, DLST, MRPS31P5, AC116351.2, ENSG00000259738, GORAB, FHIP2B, PWWP2B, NACAD, NT5C3B, ENSG00000260874, BZW1, AEBP1, LOC100996437, ENSG00000214559, ADGB, SFMBT2, LONRF3, OAZ3, MIR1-1HG, KNSTRN, EPPK1, CHCHD4,
HNRNPF, PPP2R1A, ENSG00000186184, AC008738.7, LRRC58, ZNF771, PRORP, TPM2, RMC1, IPO9, MAP2K4, PRPF39, RIDA, ZNF212, AL109614.1, LONP1, ENSG00000280426, LOC105370802, NOVA2, CREG1, FOXJ1, STUB1-DT, THAP6, NRBP1, NKX2-6,
HSPA8P3, THAP10, NR1D2, AP002478.2, PXT1, ENO2, WAC, AL499627.2, MICU3, KLHL11, PPAT, PARM1, LINC01287, RNU6-610P, ENSG00000249650, AC004801.6, APP-DT, SLC5A3, AANAT, PHF24, RGL3, EARS2, PALS2, CRIP2, PDE2A,
LHPP, GJB2, KTN1-AS1, RPS2P7, ENSG00000264714, DCBLD2, FAM168A, AL589843.1, PRKACB, GTF2A1, YPEL5, DGKD, RTN1, RN7SL2, Metazoa_SRP, FAM162A, AP3S1, MIR4300HG, SS18L1, MCOLN1, EGR4, ENSG00000263063, ACIN1, AC022007.1, ENSG00000241627,
NEK4P2, INSR, RNU6-781P, PSMD13, GPA33, Z99572.1, AC020928.2, ENSG00000270344, HOXB6, MDH2, TPPP, ENSG00000273796, RNU6-9, ZNF391, ITPR1-DT, ENSG00000229388, TRAF2, NOP9, FBP2P1, LOC101927450, SSU72, ANKHD1, TRIB2, GYS1, LHFPL2,
ENSG00000243085, NRIP1, KCNA4, CPSF3, IKZF3, RNA5SP532, CPNE7, APLP2, COPS9, ENSG00000279686, KCTD20, FBXW5, ATP7A, ENSG00000229715, DLX1, NSUN4, C1QTNF9B, MYORG, RUSF1, KIFBP, HOMER2, AC135050.5, ENSG00000251151, EWSR1, SLC39A14,
ENSG00000244879, CDK5, PITX2, KIF7, FTCD-AS1, PCNX3, ATG9A, P2RX5-TAX1BP3, CPD, ENSG00000254966, KDM3A, MIR5189, ENSG00000253954, FAM171B, CES3, CCDC126, AHSA2P, ATP8A2, AC012414.5, OPA3, PDIA4, TNIP2, NADK, TTI1, DPP4,
TMPO-AS1, PITPNA-AS1, ENSG00000282033, ZNRF2, SLC9A3-OT1, CLDND1-AS1, HOXA3, GYG1, C3orf62, AC026202.2, AC092117.1, SMARCD3, ATP1B2, NRG4, CDC27, PCYT1A, MRPL18, FAHD2A, MANBAL, PTPRM, ZNF185, ENSG00000229559, INHA, AP001269.4, MPPED2,
SGTB, NSFL1C, NKX2-3, PLEKHA5, STEAP3, TNFRSF1A, IRX6, SEPTIN14, ALYREF, RPS10, ENSG00000253919, LOC110467522, KCNN3, ZNF10, C10orf53, JUND, ECEL1P2, ITPK1, AL161756.1, KIFC3, SMAP2, RPS6KA4, PEF1, RAD21-AS1, EZH1,
CYSRT1, ENSG00000214318, RAB5IF, ASPSCR1, EGLN2, RRAGB, TMEM222, CYFIP2, NEO1, TWF1, SCMH1, EML5, AC002480.4, VDR, RDH13, ENSG00000255139, ITGA2B, CCNH, ING5, CITED1, AL513320.1, LYPD1, LRRC75A, ENSG00000188185, ARHGEF18,
ARHGEF3, GREM1-AS1, AC051619.6, WAPL-DT, TJP3, CACNA2D2, GRAMD2A, MT1JP, PLD1, LINC02506, EIF2B3, SSRP1, TCP11L2, ENSG00000263917, LOC101929657, ZNF276, DOK7, ENSG00000256028, CD109-AS1, ENO1, BRPF3, LOC105371062, RPS15AP11, ENSG00000251461, ENSG00000228998,
GORASP2, DLG2, PLCG1, APBB1, DOCK3, ENSG00000270775, CAD, ENSG00000235924, MIR1237, MIR219A2HG, RC3H1, AL359711.2, DNTTIP2, COL4A1, PITPNM1, CERS2, TRAPPC4, PGAM1, CARD19, NAPEPLD, RPS23P9, SPEF2, GPR63, TRIP11, SLC36A4,
MIEN1, AC008115.1, AFDN, COX4I2, ADAMTS9, TSPYL2, WNT7B, KASH5, FASTKD2, UNC5B, TCF24, FAM131B-AS2, PRMT7, CDON, SLC35B2, HAP1, TAOK3, SDK1, CAV2-DT, CEMIP, ENSG00000226040, POLN, DRC8, GALR2, HSPA6,
ZNF135, SLCO6A1, TJP1, ZNF267, PHF23, FIGNL1, ENSG00000263460, MRPL44, PFKL, LINC02709, EFCAB11, USP15, FAM151B-DT, ACTR3B, ANGPTL4, ANKRD36BP2, ENSG00000239392, TGFBI, AC090115.1, SCD5, TKFC, ZNF703, FGD6, AP1S3, EPN2,
RHPN1-AS1, TMX2-CTNND1, AC092720.1, REEP1, ENSG00000267422, STMN3, OLFML2A, RNASEH2B, IGSF21, NATD1, CFAP410, ENDOD1, ENSG00000225774, MYL9, MIR7856, AC012150.1, STOX1, SRC, WNT3, LINC01569, AL121820.2, COMT, SCN4A, CRACD, ENSG00000224032,
ANKRD30B, SREBF1, AC002456.1, UTS2B, ZBED3, FOXP4, SEPTIN7-DT, ABHD14B, RPP38-DT, SLAIN2, CNTLN, CCDC146, ARHGEF11, RTL5, ERICH3, PPP2R3B, DISC1, ENSG00000280414, SCN8A, PRELID3A, AGPAT3, ZBTB14, TMEM11, MRNIP, HRH3,
NUDT13, FUNDC2, XPO1, ENSG00000259788, ARRB2, COBLL1, SPAG1, COL19A1, TCF20, ENSG00000279048, AFF3, COX6CP8, AC091965.1, CSPG5, ENSG00000233766, SLC22A17, TICRR, RBAK, MT1X, MRPL16, ENSG00000269547, LSM7, ENSG00000279446, TMEM51, IQCC,
ENSG00000196295, LOC124900430, AC078846.1, LRRC4, AC073957.1, AL590714.1, CLCN2, PAX7, LINC01696, PCSK1, KREMEN1, CAST, ASPNAT, WIF1, ENSG00000230695, ENSG00000266149, KCNG2, ENSG00000260018, AC105935.1, CA9, ENSG00000279212, AP3B1, LZTR1, ENSG00000224337, P3H2,
FERRY3, UQCC5, CMTM7, RBFADN, PPP1CC, ADAM19, UHRF1, MYZAP, RN7SL263P, AC097358.2, ENSG00000237753, LINC01979, SPHK2, TRAPPC2L, ST3GAL5, ENSG00000264289, RPUSD2, MIX23, ENSG00000267751, RSPO2, ZNF875, UGDH, SET, DKK3, CENPV,
ACTG1, FBXL5, KDM3B, SCGB3A1, DNAJC13, POLR3F, DNASE1, POP1, SPMAP2, ENSG00000250900, IL12RB2, MIR3912, PDCD2, TMC5, CRYZL2P, AURKA, TBCC, PAH, PPARG, IL18RAP, LINC02875, ANK1, AC023790.2, WNT6, CES4A,
WASF2, GATA6, PLEKHA3, AK6, MIR4634, IGF2BP3, AP3M2, POPDC1-AS1, PPP4R4, SOCS2-AS1, INTS15, JMJD4, UQCC1, GADL1, TTC3, LTB4R, PACSIN3, RAB35, PRSS42P, USP9X, LINC00993, ENSG00000228624, CCDC9B, ENSG00000273154, ENSG00000267182,
KIF20B, CDC37L1, COL18A1, RIC8A, ART5, KIAA0040, C17orf75, CD82, CIAO1, PRKRA, CEP55, MAN2B1, AC073314.1, PFN1, TRIO, ZNF658, FANK1, KIF3B, PTPRB, ARRDC3-AS1, RUMY1, NUDT9, LOC124904039, ENSG00000242440, INSL6,
TERF2, ZNF100, FBXO42, HAUS4, ZNF467, SPATA21, ENSG00000243993, COL23A1, CCT7, HPS3, NDUFS1, ENSG00000278013, FAM120A, NOP35P1, TRIM71, SACK1A, ENSG00000271192, TGFBR3L, ZNF862, ENSG00000279073, ENSG00000228015, MIATNB, NUP35, PRKD2, ATP2B1,
SNX19, ENSG00000244619, LINC00937, TMEM50B, MTPN, PTCHD4, SALL4, APOLD1, AC012065.1, TFAP2A, ENSG00000279495, H3C11, AP003555.2, GPR75-ASB3, EIF4G2, RESF1, ZC3HC1, HS1BP3, SEPTIN10, FAM3A, ARMC5, RNU6-2, SRSF12, CADM1, POLE,
LOC124903031, ENSG00000255182, PTBP3, ABL1, PCGF3, ENSG00000272617, VPS18, PSD2, DOC2A, RIOX1, ENSG00000255641, ENSG00000280852, BUB1B, TSNAX-DT, SATB1, FBXO45, SBF2-AS1, ENSG00000228340, SMG5, JTB, CASP9, FAM181A-AS1, SMIM10L2B, KCNC1, UQCRC2,
NIM1K, TMEM161A, ZNF169, EIF3D, CORO7-PAM16, AC090607.5, SYT13, APCDD1L-DT, RBPMS, STAG1, DDX21, ZNF181, CUX2, MTHFR, NUCLEOLIN, SLC25A37, CTBS, CHAC1, ENSG00000261220, SNF8, AL139424.1, PRRT3, UNC45A, CD320, PDGFD,
LINC01201, AC110285.5, ENSG00000233871, CSF3R, ENSG00000268869, MFSD6L, ZNF583, FAM78A, GLI3, CHST9, IFNAR2, TXNDC16, TRMT9B, PPIAP75, TET3, CCDC7, AC068418.1, DUT, ZDHHC1, JAK2, SULT1A1, ENSG00000234713, NFAT5, NR2F1-AS1, ENSG00000204060,
TTC9-DT, NOS1AP, LIME1, ENSG00000260000, LINC02492, GSTCD, SDHAP4, SMARCA1, ACOT12, ITGA11, ARHGEF10L, ENSG00000270673, ENSG00000228956, NPTX1, PNMT, ENSG00000273674, ENSG00000257648, C1QTNF6, ENSG00000158169, KLC1, PACS1, PIKFYVE, PRICKLE1, PREB, CSNK1A1P1,
OSER1-DT, ITPR3, FIS1, ERF, AC137590.2, GLRX5, PLAGL2, IGDCC3, ARID1B, VAC14, AC135048.3, LINC01016, DGCR2, TSKU, AHNAK2, VPS37A, PDE7A, ZNF250, ZNF32, TRMT10C, LY6E, EPHX1, MAB21L4, ISL1-DT, KDM2A,
SON, CYFIP1, NCKAP1, STOX2, AC119427.1, SANBR, DENND4C, METAP1, ENSG00000279842, PXYLP1, ZDHHC17, SUPT4H1, TSEN34, ACOXL, COL1A1, ENSG00000253884, SLC16A3, DUSP28, ENSG00000272869, ENSG00000233491, ENSG00000223650, ENSG00000224430, PISD, LRRC1, WNT4,
HIC1, KIF21B, ENSG00000272273, CADM2, PFKFB3-AS1, ZNF195, LINC00240, KRTAP5-14P, KLF2-DT, ENSG00000124224, STK32C, PGAM3P, KIF5C, NUP50, INKA2, LRIG3, ARMC9, ZIC1, LSM11, ENSG00000226659, ENSG00000283224, TMTC3, MRPL13, Vault-3, ENSG00000255439,
RUVBL1-AS1, ENSG00000226944, XRCC2, LOC100287243, FARP2, NRROS, NAA35, AC078922.1, ATRNL1, EMC1-AS1, NFKB2, HHIP-AS1, COPS7A, KCNJ6, AL161785.3, HNRNPA3, AL133387.1, SLC66A2, SLC61A1, TTLL5, DYRK2, WDR54, SYNRG, TCTA, ENSG00000188002,
KIF26B, AC069285.2, PLOD3, AHCY, MAFG, ZSCAN16, ZMYM2, EXOSC4, ENSG00000243479, SUN2, HK2-DT, SOCS2, MIR30A, LTA4H, ZNF839, SYP, ABHD3, ENSG00000248503, GJD2-DT, P2RX4, GSTO2, STRA6, RPS29, TTLL11, ADAMTS10,
P4HB, THAP11, PLEKHH3, RELN, PARL, MIR5696, ANKRD17-DT, PRKG2, FAM219A, PRSS36, AC117386.2, TXNDC9, GOLM1, PSMA1, NAMPTP1, MYEF2, ENSG00000237004, OLFM2, ENSG00000283577, LINC02693, CSNK1G2, ANTXR2, PLCB3, ZKSCAN7, HEXD,
CACYBP, HSBP1L1, ENSG00000272523, ENSG00000257433, MIXL1, PELI1, COX19, TGDS, RNA5SP30, ACSS3, LINC02226, GTF2H3, SAXO1, TSPOAP1, LRRC8C, MCM7, LRRC37A3, LINC00620, C2CD3, USH1C, JPH1, LINC02889, PAX9, AL133346.1, AMOT,
MYO5A, RPAP2, WDR27, LOC124904695, KRT89P, ENSG00000278926, C5orf24, AC106795.3, GCHFR, ENSG00000253541, ATG13, NDUFS8, CHML, RDM1P5, ENSG00000236333, STARD3NL, RTN4RL1-AS1, SOCS3-DT, CRPPA, SYNE1, MIR6745, LRP10, ENSG00000259098, PPIC, GCGR,
LANCL3, ENSG00000279785, STRADB, PTH2R, PSPH, LOC729732, CDH7, RNASE11, FHOD1, ENSG00000229782, CFAP298-TCP10L, FEM1A, AUNIP, LINC02418, LMX1B-DT, PTPRCAP, LTBP4, ENSG00000261259, ALDH1L1, TMEM59, AC138207.4, ENSG00000264300, IFIH1, GALK1, GLP1R,
SLC12A5, MIR1538, EXPH5, RNF19B, ENSG00000248334, C10orf67-AS1, TM7SF3, CCDC144A, OPRL1, TTBK2, PAK1, DPY19L4, VAX2, ENSG00000251405, SRP54, MIS18BP1, MCC, ANKRD10, RESP18, POTEA, PAK5, FAM91A1, AL158152.2, STPG2, MIR378A,
CCDC157, CSNK1G2-AS1, RBM6, ENSG00000233656, RPS7, ENSG00000244036, BMS1, TALDO1, ENSG00000280916, LPAR1, ZFHX2, STAM, MIR5091, MACROD2, DCP1A, MCEE, AL033528.2, DENND3-AS1, SSR3, SLC18B1, SLC6A2, RAMP1, ENSG00000264070, LY6K, MRM2,
SLC35G1, DBF4B, ENSG00000181101, DECR2, UVSSA, AC067750.1, SLC46A2, ZFP36L1, CCL2, AVPR1B-DT, PHLDA1, ENSG00000256966, DEPDC7, BRAP, LEMD2, DLG4, NFKBIL1, BNIP3P1, TBC1D14, MSL2, ADCY8, PPFIA4, L3MBTL3, FRG1CP, TTC23,
ATP11A-AS1, ESRP2, LPCAT3, NUMBL, GNB2, NAB2, ENSG00000257327, AC022364.1, AC009955.3, CFAP263, GLB1, AL121578.3, CFAP73, MIR548AW, FBXO33, ENSG00000236200, PBK, FCHSD2, NKAIN4, TUBB8P7, ENSG00000224418, ENSG00000279956, CASTOR3P, COQ5, ENSG00000283403,
FAAP100, CMIP, PIGL, ADAMTS16, MRPL38, INSYN1, ENSG00000229862, ENSG00000258072, ENSG00000264920, TAGLN2, MIR33B, CCDC163, ASB1, EIF3K, SMPD2, CHRD, PUM2, DAZAP1, SLC6A15, NRXN2, RASAL2, ACTB, SRSF5, ENSG00000259475, WNT11,
FAM13C, CREB3L4, PARVA, LINC02739, GSK3B-DT, CEP162, ACAP3, MTCL1, SPHK1, APRT, RRAS, PTGDS, ABHD4, AC011500.3, DNAJC6, NELL2, RAI1, TENT5C, CD81-AS1, TRCR1, MUS81, AL020996.1, ADNP-AS1, AP002815.1, PRKACA,
MC5R, USP7, TWF2, GATD1-DT, APTR, RABGGTB, DBN1, GMDS-DT, MMP23B, BAIAP2-DT, SLC8A1, TCF7L2, MTND4P23, PLIN2, BORCS8, LOC124903670, ALKBH7, AL513211.1, RNF8, SHKBP1, VANGL2, ENSG00000258677, TCP11L1, LINC00667, KLHL35,
CYP27B1, ATG4C, NDRG3, SDCCAG8, CPT1C, CNTNAP5-DT, ENSG00000280416, ZNF571-AS1, ENSG00000227959, RPP38, DVL2, DNAI4, SURF1, CTBP1-DT, LINC01558, TPTE, HERPUD2, GPR6, KLHL36, C11orf96, CEP19, FLI1, DENND5B-AS1, MCAM, LINC00605,
ENSG00000224479, MELTF-AS1, A4GALT, TMEM164, CDKL5, CD83, PDIA2, AL139099.4, ATPSCKMT, ENSG00000279617, SLC37A3, ENSG00000224079, TRPC4AP, TPR, KCNQ1-AS1, SYCN, ADAT2, PSME2, ENSG00000223749, SACK1G, PLEC, MAPK13, YTHDF1, CCT4, CCNO-DT,
XPOT, LEF1, AC097103.1, ENSG00000254791, Z93241.1, AC139493.2, C4orf36, MIR205HG, AP000547.3, MGAT5B, DAAM2, LSAMP, ADAM22, PHF2, DUS3L, PTPRH, NFASC, GUCY1B1, SEPTIN7P11, UBE2G1, PDCD10, AK2, GFUS, LAYN, EVL,
SH3PXD2A, FBXO5, ENSG00000273025, EHMT1, PTPN13, SDCBP2-AS1, CYSTM1, PIK3IP1, PPP1R9A, RPL27A, MEIOC, BRSK1, DDX55, NOP53, COA8, PDK2, CACNG2, TBC1D8, PCSK1N, TRIM28, SLC1A2-AS2, KARS1, SHARPIN, CYTH3, NRK,
AC114730.2, PAK3, AMIGO2, SPNS2, INPP5F, ZCCHC8, LINC01692, UTP3, ENTPD1-AS1, LINC02125, ENSG00000277524, DPY19L2P4, KDM7A-DT, ENSG00000235240, RUSC2, APH1A, TTC14, AHDC1, NIFK, ENSG00000242326, SPRR2A, RPL10P15, GRAMD1C, PUS1, TUT4,
MAP1S, ENSG00000236617, SLC35A4, CLPP, SLC25A12, JMJD1C, TM9SF3, PRPSAP1, KLHL12, KEAP1, ENSG00000196951, GFOD3P, ENSG00000279444, DRAXIN, COA3, GPI, POLR3H, ENSG00000255921, AC016257.1, POLR2J, ENSG00000231184, NNMT, AC078929.1, ENSG00000272135, ENSG00000237580,
FAS, ERO1B, ENSG00000259346, ENSG00000279472, AP006287.2, SEPHS1P6, WNK2, SCN9A, KRTAP5-5, KLHDC8B, SLC35A5, SLC12A8, ARL4C, ENSG00000249240, SHROOM2, GRIP1, TGFA-IT1, ENSG00000231584, SLC13A2, MFF-DT, TIMM23B, B3GALNT1, ENSG00000253603, AC083841.3, RPL23AP82,
TNFRSF25, FAM228A, MIR4434, TSEN15, KRTAP17-1, NFATC1, PAPPA-AS1, PNPLA5, PKP4, FAM174C, ENSG00000255339, AC084018.1, AC020910.5, DAGLA, KCTD9, AC217774.2, ENSG00000255145, ENSG00000226239, RPP30, RICTOR, NIP7, LINC02944, UBR4, CEP131, PDP2,
TAOK2, ENSG00000182230, SP5, CD274, AL445237.1, SENP7, SSR4, AC113194.1, RHEB, TMC7, OTOP3, ENSG00000255595, DUSP5, NME1-NME2, RAD21L1, ENSG00000256769, EVC, PON1, HERC4, ATP1A1, AL136982.7, FBXO16, ZNF251, KITLG, YPEL1,
CHIC2, AC098614.1, ZAP70, GALNT18, CBFA2T3, GRM5, RFXANK, LIN54, RN7SKP175, P2RY6, RPS17, CYBA, KRT16, CCM2, SATB2, OXLD1, DHX37, FARP1, GLIS3, NELFA, ENSG00000267082, ENSG00000273998, FAR2, DHX16, TMEM98,
AL031600.3, OAF, ENSG00000260282, EFCAB13, AL450990.1, AP001062.2, GSTZ1, BSG, ALDH1A3, FTCDNL1, NCMAP, ENSG00000277142, CFTR, GRAMD1A, OTP, PTCD1, EMILIN2, MIR4734, ZNF232, PDGFRA, MYCNOS, VWA8-AS1, BRD1, HTR7P1, AC093904.1,
ENSG00000260411, GNAI2, WDR38, PYY, CKB, NKILA, HLCS, TRBJ2-5, AP000692.2, SPRED1, ENSG00000259424, COMMD9, TET1, TTPAL, PDIK1L, TMEM150C, ENSG00000176243, CCNO, ZNF627, KRR1, CHUK, ENSG00000227671, NRCAM, ASAP1, ENSG00000279459,
SMO, DPH1, HERPUD1, NBAS, ATF3, SZRD1, DCP2, LOC101929270, FAM47E, PPP5D1P, TBC1D1, SH3GL1, SAMD3, TTC12-DT, AGMO, ENSG00000253688, CRPPA-AS1, RNU6-1172P, MLLT6, WNT9A, DNPH1, ZDHHC23, SNX7, PDE1B, KLC4,
CDH18-AS1, UVRAG, AC004839.2, PGCKA1, CHCHD10, SEPTIN7P6, INO80B-WBP1, GALNT10, ENTR1, RIMKLB, ENSG00000241673, EPB41L2, VPS35L, AP5S1, GCATP1, PPM1M, DMAP1, RNPC3, SHANK1, GRN, KDM1A, USE1, EFNA4-EFNA3, SARM1, TRAPPC9,
NID2, FBXL15, STXBP5L, IZUMO4, TEX264, REPIN1, NDUFV2, POR, ZCCHC4, ENSG00000226268, TSHZ1, GUCD1, ARL1, SYCP2, IL17B, PID1, TGIF2-RAB5IF, ENSG00000213946, EPC1, HTRA3, ENSG00000237945, MGAT4A, SPCS1, MTFMT, GATA6-AS1,
MARCHF8, VAV2, WWOX, C1QL4, SCG2, PRELID1, SELENON, E2F8, CLK2, LOC101928499, AC009570.1, KCTD10, SLC38A12, ENSG00000268660, CLYBL, MIR6726, TC2N, TMEM126A, FGF22, ENSG00000251108, ENSG00000256633, ICA1L, COX10, EML4, NPHS1,
C19orf67, ENSG00000235108, SPRY4, TNXB, LINC01395, CC2D2B, MUC4, PHC1, OCA2, AL049612.1, REPS2, CNTN5, TANGO2, COL2A1, PURB, SMUG1, SNORD23, ENSG00000260892, KLF6, ZNF7, ENSG00000253975, SPSB4, NDUFB10, ENSG00000204791, PPP1R16B,
BLTP2, SNORD54, MGST3, GRIN2A, SH2B1, ERICH1, NSMCE2, NPAS4, FDFT1, RASSF1-AS1, PRNP, DAB2, LYPD6, PRR22, EID3, EID2, UCHL1-DT, ENSG00000185168, APBA3, LLPH, ENSG00000245322, ARHGAP33, TMEM9B, FASN, ENSG00000215909,
TMEM183BP, TMEM161B-DT, C6orf47, PTGES3, LIG1, SLF2, PTHLH, ZIC4, TPM1, NUBP2, MCF2L, TMEM209, DNAI3, TPI1, VAV1, TEX56P, ULK4, CERS3, ENSG00000213645, DSCAML1, ENSG00000236519, RXRA, ENSG00000275646, SKP2, ENSG00000245156,
GARRE1, AKAIN1, PRKAB2, RGS5, ZNF606-AS1, NUP210, SSH3, LINC01623, MGMT, CEP295, SLC2A8, RPL23AP5, ZNF536, SLC38A6, HOXD10, ENSG00000243352, HSD17B4, FGD5P1, SYNCRIP, MIMS1, GNS, PFDN5, GPT2, NIPAL3, AGL,
RABEPK, VSTM4, IGSF22, MNS1, CHKB, PRKCD, USP39, ADARB1, MIR5691, CORO1A, CASR, MYCL, TMEM248, MATN1-AS1, ENSG00000251131, LMNB1, NR4A2, MIR1289-1, PRSS27, AL135905.1, HSPB1, ENSG00000283411, ANAPC13, ENSG00000231294, BCRP8,
TBCB, DOCK1, TAB2, UNC119B, MTERF3, PWP1, ENSG00000124593, CCDC3, OAZ1, NAP1L4, GLI4, DEGS1, ACRBP, METTL13, ZCCHC2, NDUFAF1, ENSG00000236852, DIO3, FALEC, FAM227B, ZBTB8A, ENSG00000260519, BMP1, ZNHIT3, FDXR,
AL132642.1, FAM217A, MTF1, ENSG00000251142, TSR3, FOXC2, AC010969.1, CDK2AP1, ENTPD3, IGF2, FRG1HP, ENSG00000260549, KLHL34, GMPS, RAB4A, POLD4, IQUB, GSTA4, PHACTR3, GADD45B, FLJ33534, CCDC57, IZUMO2, KIFC2, RIMS2,
ACVR2A, ENSG00000280186, ETFBKMT, CR2, PML, CLDN19, ENSG00000238279, RHNO1, SMC5, NOP56, TMEM18-DT, FOXN3-AS1, LOC107987282, LAPTM4B, ELAVL1, PCNX1, RNF123, PHB2, LOC101928782, FTSJ3, ZNF329, RDX, TMUB2, SPATA6, PTPRQ,
AC005332.4, RPL36, ABTB1, SPATA1, SETBP1-DT, FZD1, ENSG00000267426, VCP, AKR1B1, B4GALT4, PPP1R3E, RPN1, TARDBP, TMEM198, OBSL1
